Organism: Xenopus laevis
Source: Gene Ontology annotations
Aspect: biological process
Evidence codes: ISS sequence or structural similarity

Genes annotated directly (1):
- borcs5.L (BLOC-1 related complex subunit 5 L homeolog): acts upstream of or within, ISS

Further genes annotated to more specific terms (1):
- spast.S (spastin S homeolog)

GO term: organelle transport along microtubule
The directed movement of an organelle along a microtubule, mediated by motor proteins. This process begins with the attachment of an organelle to a microtubule, and ends when the organelle reaches its final destination.
Identifier: GO:0072384
Synonyms: microtubule-based organelle localization
Parent terms: is a transport along microtubule; is a establishment of organelle localization
Child terms with annotated genes: mitochondrion transport along microtubule (1)
